Gene list: TSLP Signaling Pathway(Homo sapiens)
Species: Homo sapiens
Database: Harmonizome dataset WikiPathways Pathways 2014
Link: http://www.wikipathways.org/instance/WP2203_r78549
Set type: pathway

Genes (47):
AKT1, BTK, CCL11, CISH, CRLF2, CXCL8, EIF4EBP1, FES, FYN, GAB2, HCK, IL2RA, IL6, IL7R, JAK1, JAK2, LCK, LYN, MAP2K1, MAP2K2, MAPK1, MAPK14, MAPK3, MAPK8, MAPK9,
MTOR, MYC, NFKB1, NFKB2, NFKBIA, PI4K2A, PIK3CA, PTPN11, RELA, RELB, RPS6, SRC, STAT1, STAT3, STAT4, STAT5A, STAT5B, STAT6, TEC, TNFSF4, TSLP, YES1
